# Mga (MAX gene associated)

Organism: Mus musculus
Source: DoRothEA, low-confidence levels D and E
Confidence scale: A (highest, curated) to E (lowest, predicted from motifs or co-expression)

Confidence E, positive mode of regulation (852):
Kmt5b, Synj1, Birc6, Sacm1l, Pola1, Dcp1a, Taf4b, Trrap, Socs7, Gigyf2, Epg5, Rnf138rt1, Ascc3, Pnp, Comp, Zfy1, Tmem236, Kpna6, Prdm2, Arhgap17, Mtmr9, Pum2, Thoc5, Gzmm, Tmem184a,
Myo9a, Zscan25, Abr, Ankrd28, Ubxn7, Apba3, Tmem40, Clec4a1, Akap11, Cspp1, Tbc1d14, Actl9, Epn2, Cyp4a10, Crebbp, Camsap1, Zfp322a, Ctcf, Gpatch8, Usp34, Trp53bp1, Zfp398, Mcph1, Eqtn, Vps50,
Utp14a, Ipo9, Wdr36, Trim24, Cmtr2, Chchd10, Bicral, Eipr1, Nfatc2ip, Ddhd1, Zrsr2-ps1, Pus7l, Zc3h14, Gopc, Rnf20, Usp1, Mtor, Dsg1c, Mill2, Aqr, Tmtc1, Or10a2, Plk5, Rabep1, 4932415D10Rik,
Zbtb11, Zfp318, Rbbp5, Ep300, Tubgcp4, Tnks, Dhrs7b, Dnmt3a, Trim44, Snx13, Selenom, Smarcc1, Morc2a, Olah, Utp25, Xlr5b, Ppil2, Sp1, Rrp1b, Fscn1, Ldaf1, Atrx, Myocd, Zscan12, Mettl16,
Btbd7, Celf1, Dnmt1, Pdpk1, Ipo8, Vapb, Akap10, Ldhc, Ncor1, Crnkl1, Decr2, Tinf2, Mtnap1, Prpf4b, Tm4sf5, Dennd5b, Serpinf2, Szrd1, Mier2, Cyth3, Pcnx1, Eddm3b, Depdc5, Tasor2, Adar,
Ash1l, Ly6g6c, Med1, Apc, Kank2, Plcb4, Thumpd1, Ipo7, Trpm7, Wdfy3, Ncbp3, Zfp146, Grpr, Lrif1, Ube3a, BC017158, Rest, Trim34b, Tmc2, Dhx57, Zfy2, Cog2, Scaf11, Sugp2, Kmt2c,
Esco1, Dcaf1, Rnf169, Pcnx4, Arl14ep, Chd8, Nherf2, Letm1, Clec4g, Lmnb2, Ripor2, Kif1b, Fgr, Chst12, Mical3, Or2c1, Slc35e2, Arid4b, Lta, Mphosph8, Klhl20, Xpo4, Dctn6, Nol7, Ncoa6,
Sp4, Usp8, Zzz3, Usp18, Zfp24, Zar1l, Zfp957, Use1, Tasor, Epc2, Phactr4, Rab3d, Cntrl, Synrg, Atp6v0a2, Zfp518a, Chid1, Poln, Zbtb40, Grm7, Ltn1, Nfatc3, Prm3, Nipal3, Hectd1,
Esf1, Pnpla2, Aadacl3, Elfn1, Mto1, Pparg, Chd9, Ksr1, Mtmr3, Brpf3, Comt, Cacna2d4, Onecut3, Slc25a33, Ralgapb, Sall2, Srebf1, Msantd4, Zfp623, Rrn3, Mycbp2, Rrm1, Serpinb6c, Or52e8, Brd4,
Or7e177, Smarca5, Zg16, Rtbdn, Eif4enif1, Zfp407, Setx, Zscan10, Vpreb1b, Hadhb, Kat14, Rnf151, Gpatch2l, Utp23, Prss51, Rfc1, Mill1, Frmd4a, Kat7, Znhit6, Prkdc, Trappc11, Ccdc27, Arhgef10l, Usf3,
Rangrf, Suco, Ranbp2, Mtmr14, Thoc2, Cyp4a31, Gstt2, Cpz, Lrrc58, Serpinb6a, Wdr37, Pdlim2, Ap3m1, Pkn2, Rnase6, Osbpl10, Hoxa3, Paxip1, H2bc14, Nmt2, Taok1, Cgref1, Slc30a3, Zfp532, Smg7,
C1ql3, Atp5if1, Cbl, Trpv2, Masp2, Slc30a5, Defb30, Kdm1b, Fbxw2, Cdk13, Txnrd2, Greb1, Supt20, Zfp142, Cyp4a30b, Lnpep, Kdm4a, Tubgcp3, Kat6a, Creb1, Scaf8, Spg11, Epc1, Nucb2, Heatr1,
Nipa2, Taf1a, Tbccd1, Msh6, Whr1, Mtcl1, Tusc3, Cep20, Radil, Bdnf, Krit1, Acer2, Gosr1, Otog, Fkbp15, Zbtb34, Trim34a, Qtrt2, Abcc1, Tgfbrap1, Sh3bp5, Pld6, Ice2, Sart3, Proser1,
Med23, Daglb, Tnfrsf8, Idh3b, Thrap3, Chd5, Rnmt, Trip11, Banf2, Micall2, Son, H2-Eb2, Tmed8, Dcaf17, Ddx39a, Tmc7, Tnfrsf9, Kctd13, Grin3b, Atr, Mcm3ap, Baz1b, Idua, Gpd1l, Zmym4,
Cwc22, Qser1, Aasdh, Nsd1, Smpd1, Mdn1, Slc46a1, Cln3, Golgb1, Bahd1, Tmem219, Nsd2, Smg1, Pigm, Ankrd17, Zfp236, Usp24, Pik3r4, Ccdc73, Kcnj11, Helz, Ap1b1, Serpinb6d, Alkbh8, Emc1,
Fhip2b, Git2, Dnajc16, Mri1, Tgfbr3l, Kidins220, Exd2, Camsap3, Csnk1g1, N4bp2l2, Utp6, Zfp397, Arid1b, Wdtc1, Igf2, Asxl2, Arih2, Mical2, Fam120c, Wrap53, Spata13, Mbtps1, Itga8, Tex10, Taf1,
Nppa, Sarm1, Foxa2, Upb1, Tpp2, Chek2, Zmym2, Smad4, Tti1, Tceanc, Zscan20, Rnf111, Cnnm3, Pip4k2b, Nup155, Atg16l1, Entrep2, Rgs12, Kif3a, Cela3a, Dyrk1a, Serpinb6e, Mprip, Rpap2, Or52e8b,
Sez6, Nav2, Grip2, Nfatc4, Borcs8, Nol8, Klhl42, Zc3h13, Fbxo42, Frs2, Nup160, Flt1, 2700049A03Rik, Vps13d, Cnot4, Fam120b, Als2, Or10h1, Kat6b, Nr2c2, Snx10, Cfap74, Tmem80, Parg, Dock8,
Smim22, Utp20, Msgn1, Upf1, Pdcd6, Zfyve26, Lag3, Zfp518b, Pcm1, Fam13b, Nin, Atxn7l3b, Zfp292, Atm, Myo15a, Edrf1, Xlr5a, Zfp266, Smim24, Or7e176, Cand1, Prag1, Purb, Nup205, Cept1,
Sec14l5, Sgsm2, Ift140, Ldlr, Bcl2l13, Uqcrc2, Gprc5a, Ncoa3, Nom1, Arhgap45, Sdad1, Ears2, Slc39a10, Arid1a, Cdc23, Ckap5, Acvr2b, Naa60, Jagn1, Zcchc4, Exosc10, Upf2, Phip, Tmem129, Scara5,
Supt16, Dgcr2, Cpsf7, Mier3, Lsm14a, Ylpm1, Pdss1, Ice1, Spata21, Zscan29, Or10h5, Zfp507, Trim63, Cdh18, Zfp354c, Zfp94, Pdzd2, Helq, Eva1c, Clasp2, Npw, Cars1, Erc1, Med15, Smcr8,
Dvl2, Eif2ak1, Cep63, Eif2ak4, Col28a1, Calml3, Sirt3, Rprd2, Trip10, Bmp2, Syt9, Cidec, Btrc, Iapp, Ubp1, Cnot6, Slf2, Tjp3, Wapl, Slc25a22, Castor1, Nsun2, Ttf2, Arhgef11, Ctr9,
Alg11, Ap4e1, Mtx3, Kank1, Bcr, Huwe1, Obi1, Srcap, Tmprss9, Taf4, Atf7ip, Rnf214, Tcn2, Afap1, Ushbp1, Apobec1, Tnrc18, Lzts1, Hnrnpu, Prkcsh, Plb1, Fastkd5, Dnmt3c, Crkl, Pphln1,
Ints2, Cyp20a1, Shprh, Misp, Map3k4, Elk4, Tnfrsf19, Ankfy1, Thtpa, Rc3h2, Xlr5c, Cep350, Stk4, Nipbl, Tcf12, Topbp1, Bptf, Hnrnpul2, Cnot10, Clock, Casp8ap2, Nsmaf, Pnp2, Xkr8, Nup133,
Zbed4, Vps13c, Kif13b, Mrtfb, Adtrp, Pax6, Hivep1, Ercc4, Cep89, Pik3c3, Zfp638, Rad50, Nek4, Kif17, Tmem184c, Zfp106, Pbrm1, Zfx, Virma, Slc7a1, Aldh4a1, Zfp592, Zc3h7a, Sinhcaf, Msl2,
Rab11fip4, Wdr7, Tcf3, Xpo7, Hpcal1, Ubox5, Slc17a2, Prr14l, Taok2, Serpinb6b, Kdm5a, Hmg20a, Tmem268, Kansl2, Ddx6, Stag1, Shq1, Drosha, Ctns, Rpl32, Gemin5, Vpreb1a, Ccm2l, Smarcad1, Sbno1,
Zfr, Zfp644, Smc4, Ncapd3, Slc23a2, Prkar1b, Luc7l, Ankle1, Bdp1, Smarca4, Cacnb2, Tsn, Klhdc10, Senp1, Klhl9, Dsg1b, Mansc4, Cul4a, Fam193a, Tnfrsf17, Tgs1, Slc25a51, Pex14, Mtpap, Otoa,
Rsf1, Bicdl2, Topors, Ccdc154, Polr3a, Tada3, Dhx9, Togaram1, Eya3, Krr1, Washc4, Kansl1, Cela3b, Vmac, Prepl, Zkscan5, Thop1, Elp1, Smc1a, Morc2b, Glis2, Adgre5, AI467606, Mtrex, Vgll4,
Adnp, Tiam1, Lats1, Setd2, Hnrnpc, Tut4, Slc4a1ap, Dnmt3b, Cnot1, Hsh2d, Zbtb8a, Dstyk, Snx19, Smc3, Plrg1, Gtf3c3, Ubn2, Utp14b, Ggct, Tpr, Ep400, Spire1, Kdm4c, Kcnq1, Wdr35,
Brd10, Hadha, Fan1, Mettl14, Lonp2, Aasdhppt, C87436, Focad, Rfx7, Cib3, Zfp57, Ube4a, Gmeb1, Tnpo3, Bora, Ints8, Dand5, Ccdc93, Samd11, Hrh1, Dapk3, Tnfrsf13b, Rbbp4, Gpsm3, Or7e173,
Kif13a, Pcsk4, Tcf20, Bod1l, Abhd3, R3hdm4, Rif1, Trim32, Anks3, Prtn3, Dsg1a, Ptprf, Ptcd3, Ube2o, Cog3, Evi2a, Dcaf7, Cyp4a32, Uggt1, Ino80, Vamp1, Gpr33, Rbl1, Scimp, Tomm70a,
Osbpl1a, Tmem131, Ago3, Ubxn2b, Rcan3, Pura, Terf2, Or10h1b, Heatr6, Rassf2, Glod4, Ldb2, Ankib1, Otud3, Cdk12, Tm9sf4, Cep192, Tpst2, Slc2a5, Ncbp1, Cep85, Atraid, U2surp, Zfp317, Fryl,
Gabpa, Mylpf, Dcaf10, Ttll3, Rnf138, Mcm8, Hp1bp3, Herc1, 3110001I22Rik, Nemf, Appbp2, Nfxl1, Mlh3, Hps4, Zfand4, Anapc1, Neurl4, Rab3gap1, Umod, Kmt2a, Mylk2, Lpar5, Pum1, Sos1, Apbb1,
Pds5b, Ift56, Prr36, Or7e174, Cep104, Sat2, Ferry3, Wrn, Eral1, Mtcl2, Herc2, Zfp148, Vars2, Dclre1c, Ago4, Gpr143, Atp2a1, Rbm26, Ddx20, Cfap298, Tmem267, Ric8b, Tfcp2, Zfp78, Lsm2,
Or7e175, Or10a5
